# regulation of mitotic recombination (GO:0000019)

Organism: Mus musculus
Source: miEAA, GO Annotations indirect mature

microRNAs (1):
mmu-miR-140-5p
